GO term: primary miRNA processing
Species: Rattus norvegicus
Database: Gene Ontology annotations
Description: A process involved in the conversion of a primary microRNA transcript into a pre-microRNA molecule.
Identifier: GO:0031053
Synonyms: pri-miRNA processing; primary microRNA processing; primary miRNA modification
Parent terms: is a miRNA processing
Aspect: biological process
Evidence codes: IBA biological aspect of ancestor; IEA electronic annotation; ISO sequence orthology; ISS sequence or structural similarity

Genes annotated directly (9):
- Ddx3x (DEAD-box helicase 3, X-linked): acts upstream of or within, ISO | acts upstream of or within negative effect, ISO
- Ddx5 (DEAD-box helicase 5): involved in, IEA; ISO
- Dgcr8 (DGCR8 microprocessor complex subunit): acts upstream of or within, ISO | involved in, IEA; IBA; ISO
- Drosha (drosha ribonuclease III): involved in, IBA; IEA; ISO
- Hnrnpa2b1 (heterogeneous nuclear ribonucleoprotein A2/B1): involved in, ISS; ISO
- Mettl3 (methyltransferase 3, N6-adenosine-methyltransferase complex catalytic subunit): involved in, IEA; ISO
- Pus10 (pseudouridine synthase 10): involved in, IBA; IEA; ISO
- Srrt (serrate, RNA effector molecule): involved in, IBA; IEA; ISO
- Srsf3 (serine and arginine rich splicing factor 3): involved in, IEA; ISO
